Organism: Danio rerio
Source: FishEnrichr library GO Biological Process 2018
Set type: genes annotated to a Gene Ontology biological process

Genes (12):
- atl1 (atlastin GTPase 1)
- bmpr1ba (bone morphogenetic protein receptor type 1Ba)
- eomesa (eomesodermin homolog a)
- fgf8a (fibroblast growth factor 8a)
- fsta (follistatin a)
- hdac1 (histone deacetylase 1)
- map2k4a (mitogen-activated protein kinase kinase 4a)
- mapk8b (mitogen-activated protein kinase 8b)
- ndr1 (nodal-related 1)
- sybu (syntabulin (syntaxin-interacting))
- szl (sizzled)
- wnt8a (wingless-type MMTV integration site family, member 8a)

Gene list: determination of dorsal identity (GO:0048263)
